# SNU-449

Organism: Homo sapiens
Source: Harmonizome dataset COSMIC Cell Line Gene CNV Profiles
Set type: cell line
Association: gene-cell line associations by copy number variation of gene across cell lines
Measurement: copy number variation by microarray

High copy number (16):
EPN2-AS1 EPN2-IT1 EPN2 MFAP4 B9D1 MIR1180 MAPK7 RNF112 SNORA59A SLC47A1 IGHG1 IGHE IGHD ADAM6 FAM30A LINC00226

Low copy number (30):
MIR4473, MLLT3, MIR4474, MIR491, SNORA30, TUSC1, FOCAD, HACD4, IFNB1, IFNW1, IZUMO3, IFNA21, IFNA4, IFNA17, IFNA16, IFNA10, IFNA7, IFNA14, IFNA22P, PSG4, IFNA5, KLHL9, ELAVL2, LOC284344, IFNA6,
IFNA13, IFNA2, IFNA8, IFNA1, IFNE
